Organism: Homo sapiens
Source: ChEA3 tissue library, other lower GI
Content: genes co-expressed with the factor in samples of this tissue

Co-expressed genes (300):
HEY2, STX18, MSX1, ENTREP1, OFD1, DLX6, SORBS2, MPHOSPH10, PPA1, SOX7, CCDC170, CCDC146, WDR77, GGTA1P, HOXB3, IL20RA, KCNG1, METAP1, RNF183, HMGB3, DYNC1I1, BCAP29, NME7, SPDEF, EPB41L2,
STXBP6, ECI2, PABPC1L, NPAS3, ACP6, CPM, C6orf118, ALPL, NDUFC2, EYA2, CTNNA2, CNOT11, ELAPOR1, FAM174B, ARMC3, HERPUD1, NPDC1, HEY1, DLX5, ASRGL1, LPAR3, PAK5, NAV2, LCN12, SNTN,
BAG5, MFSD2A, OVGP1, SUDS3, SLC26A4, FGL1, STX19, ERLEC1, PRKX, SIAH3, SYBU, FBXO21, SPAG17, MSX2, SLC7A1, LRRIQ1, DACT2, BTG3, OPRK1, L3MBTL4, THEM4, MPPED2, CCDC191, DNAI7, SPAG8,
RNASET2, SRRM1, CRACR2B, TMEM101, HLA-DOB, KCNK13, ST3GAL6, GGCT, CKMT2, SULT2B1, SUFU, LCA5L, DNAAF11, KCTD1, DMKN, CREB3L4, HSF4, CITED4, PRR15, RNF125, SPA17, FAM120B, SERPINA5, KIF27, SLFN13,
HOXB8, ACSM3, AK7, ATP6V1C2, CTH, ENKUR, SLC15A2, GNG11, AGBL2, MNS1, PLA2G4F, CSRP2, ARGLU1, NFXL1, ILDR1, TEC, SAXO4, DRC1, TMEM190, CFAP65, EBAG9, SAT1, MAGI1, ZNF138, RHPN1,
RIBC2, CAPS, KLHL31, MYCBP, KCNMB2, CCDC40, SPEF2, CFAP57, CFAP126, SYT2, WFDC2, CFAP44, WHRN, HOXB4, TEKT2, PCDH7, ZNF528, PCP2, GMPR, HMGN5, TPD52L1, SQLE, FAM216B, CCDC81, AP1S3,
DUOXA1, TAF1D, MOGAT1, DRC9, DRC3, FHAD1, NASP, FOXA2, CES4A, RSPH4A, PNN, GRHL1, HOXB7, CLMN, NALF2, IFT27, CLXN, KCNC3, CCNO, CAPSL, CFAP46, HMGN3, PAX2, PLCB1, TTC21A,
CIMIP6, HMGN1P38, KDM2B, CCDC17, TRMT10A, PITPNM3, HID1, DNAI1, ODAD4, ZNF589, SMAD9, SLC46A2, DNAH3, CFAP161, GRHL2, ANAPC4, SMS, SUSD4, SLAIN1, PIR, C2orf15, HOATZ, CFAP107, RIIAD1, FARSB,
TTLL9, HPRT1, ARHGEF15, B3GALT1, NEK5, CFAP276, GOLGA6L9, CIMAP3, OGFOD1, RNF8, MT-ND4L, CCDC78, PIAS3, ADAMTS8, CELSR1, SPOUT1, ATP6V0E2, LRRC46, CARS2, TLE1, SVIP, SPATS2, DRC11, ARHGAP8, SRP72,
STEAP4, MAPK15, WDR93, ANKRA2, ARRDC1, COA8, TM4SF1, CFAP251, SAMHD1, DENND2C, DNAJB13, SH3GLB2, GMNN, KCNRG, CCN3, EFCAB12, NDRG2, MORN2, FAM81B, SLTM, CFAP53, DNAI2, KHDRBS3, ANKRD66, CDC20B,
ZBBX, FBXL8, SLC39A8, ZNF611, POU5F1B, CFAP144, WDR38, ALDH6A1, PASK, CFAP95, C9orf152, KCNE1, FOXJ1, PLPP2, CETN2, CFAP61, PRP4K, CFAP210, SLC25A35, VEPH1, ZNF692, ACADL, DUSP14, UBE2D2, RSPH1,
DNAAF4, NUP62CL, FRMPD2, TFCP2L1, IL5RA, MAP3K19, ZMYND10, DCDC2, ATP8B3, ADGRG2, MTA3, GPT2, KRT8P28, SEC14L1, DNAH12, ADCYAP1R1, ANKFN1, DUOX1, OPN3, VWA3A, CEACAM21, WWC1, RHEX, NWD1, ADGB

Transcription factor: SOX17 (SRY-box transcription factor 17)
